Organism: Mus musculus
Source: Alliance of Genome Resources curated wild-type expression (part 1 of 3)
Aspect: anatomical structure

Genes expressed here (1586):
- Cyp1b1: (TS23, RNA in situ)
- Got2: (TS22, RNA in situ) PMID:14681479; (TS26, RNA in situ)
- Tenm1: (TS22, RNA in situ) PMID:14681479
- Rnf113a1: (TS23, RNA in situ)
- Asf1b: (TS23, RNA in situ)
- Plxna2: (TS23, RNA in situ)
- Csl: (TS22, RNA in situ) PMID:14681479
- Lhx6: (TS23, RNA in situ)
- Gli2: (TS23, RNA in situ)
- Tbx20 (T-box 20): (TS23, RNA in situ)
- Dpf3: (TS23, RNA in situ)
- Cyp51: (TS20, RNA in situ)
- Zfp143: (TS23, RNA in situ)
- Sp3: (TS23, RNA in situ)
- Glrb (glycine receptor, beta subunit): (TS22, RNA in situ) PMID:14681479
- Nr3c2: (TS23, RNA in situ)
- Alx1: (TS23, RNA in situ)
- Taf5l (TATA-box binding protein associated factor 5 like): (TS23, RNA in situ)
- Glis1: (TS23, RNA in situ)
- Lap3: (TS22, RNA in situ) PMID:14681479
- Srgap3: (TS22, RNA in situ) PMID:14681479
- Notch2: (TS24, immunohistochemistry) PMID:35103284
- Tfam: (TS23, RNA in situ)
- Pcgf1: (TS23, RNA in situ)
- Slc30a7: (TS23, RNA in situ)
- Capg: (TS23, RNA in situ)
- Smad9: (TS23, RNA in situ) PMID:14656760
- Kit: (TS23, immunohistochemistry) PMID:15592099; (TS22, RNA in situ) PMID:14681479
- Dact2: (TS20, RNA in situ) PMID:20685821; (TS22, RNA in situ) PMID:20685821
- Vdr: (TS26, immunohistochemistry) PMID:7573491; (TS23, immunohistochemistry) PMID:7573491; 1 more
- Fbxo11: (TS23, RNA in situ)
- Nos1: (TS22, RNA in situ) PMID:14681479
- Gata2: (TS26, RNA in situ); (TS28, knock-in reporter) PMID:15542836; 1 more
- Nkrf: (TS23, RNA in situ)
- Gpn2: (TS23, RNA in situ) PMID:21267068
- Pou6f1: (TS23, RNA in situ)
- Spp2: (TS26, RNA in situ) PMID:32179912
- Smurf2: (TS23, RNA in situ)
- Nfatc1: (TS23, RNA in situ)
- Nfkbiz: (TS23, RNA in situ)
- Rbm47 (RNA binding motif protein 47): (TS26, RNA in situ)
- Zfp120: (TS23, RNA in situ)
- Map1lc3a: (TS25, immunohistochemistry) PMID:36004645
- Gmps: (TS22, RNA in situ) PMID:14681479
- Bptf: (TS23, RNA in situ)
- Col14a1: (TS20, RNA in situ); (TS23, RNA in situ)
- Per2: (TS22, RNA in situ) PMID:14681479; (TS23, RNA in situ)
- Cdh3: (TS22, RNA in situ) PMID:14681479
- Gcat: (TS22, RNA in situ) PMID:14681479
- Adgrg6: (TS28, knock-in reporter) PMID:31215653
- Mtcl1: (TS26, RNA in situ)
- Snw1: (TS23, RNA in situ); (TS22, RNA in situ) PMID:14681479
- Rassf8: (TS23, RNA in situ)
- Zfp94 (zinc finger protein 94): (TS23, RNA in situ)
- Mpnd: (TS23, RNA in situ)
- Smad3: (TS23, RNA in situ) PMID:14656760
- Trip4: (TS23, RNA in situ)
- Scnn1b: (TS21, RNA in situ)
- Lztr1: (TS23, RNA in situ)
- Upk3a: (TS27, RNA in situ); (TS23, RNA in situ); 3 more
- Calcb: (TS22, RNA in situ) PMID:14681479
- Plxnb1: (TS22, RNA in situ) PMID:14681479
- Tsc22d3: (TS23, RNA in situ)
- Egr1: (TS23, RNA in situ)
- Amfr: (TS23, RNA in situ)
- Rcbtb1: (TS23, RNA in situ)
- Arl1: (TS20, RNA in situ)
- Uchl1: (TS22, immunohistochemistry) PMID:14562616; (TS22, RNA in situ) PMID:14681479
- Pola2: (TS22, RNA in situ) PMID:14681479
- Rpl14: (TS23, RNA in situ)
- Parn: (TS23, RNA in situ)
- Acadm: (TS22, RNA in situ) PMID:14681479
- Atf1: (TS23, RNA in situ)
- Zfp503: (TS22, RNA in situ) PMID:14681479
- Ptprd: (TS22, RNA in situ) PMID:14681479
- Csnk2a2: (TS23, RNA in situ)
- Me3: (TS22, RNA in situ) PMID:14681479
- En1: (TS23, RNA in situ)
- Etv2: (TS23, RNA in situ)
- Tbx4: (TS23, RNA in situ)
- Plxna1: (TS23, RNA in situ)
- Nkx3-2: (TS23, RNA in situ)
- Pax2: (TS20, RNA in situ) PMID:12729564; (TS23, RNA in situ); 9 more
- Penk: (TS22, RNA in situ) PMID:14681479
- Mtch2: (TS20, RNA in situ)
- Hsd3b9: (TS22, RNA in situ) PMID:14681479
- Alx4: (TS23, RNA in situ)
- Aco1: (TS22, RNA in situ) PMID:14681479
- Map3k13: (TS23, RNA in situ)
- Trak2: (TS23, RNA in situ)
- Hmgn1: (TS22, RNA in situ) PMID:14681479
- Egr3: (TS23, RNA in situ)
- Zfp236: (TS23, RNA in situ)
- Pnp: (TS22, RNA in situ) PMID:14681479
- Uncx: (TS23, RNA in situ)
- Efnb1: (TS22, RNA in situ) PMID:14681479; (TS23, RNA in situ)
- Atm: (TS22, RNA in situ) PMID:14681479
- Hoxa10: (TS23, RNA in situ); (TS20, RNA in situ)
- Por: (TS22, RNA in situ) PMID:14681479
- Tst: (TS23, RNA in situ)
- Tcf4: (TS22, RNA in situ) PMID:14681479
- Dlx4: (TS23, RNA in situ)
- Gzf1: (TS23, RNA in situ)
- Kdm1b: (TS22, RNA in situ) PMID:14681479
- Porcn: (TS23, RNA in situ)
- Runx3: (TS22, RNA in situ) PMID:14681479
- Zfp42: (TS23, RNA in situ)
- Spopl: (TS23, RNA in situ)
- Rnf40: (TS23, RNA in situ)
- Nfia: (TS23, RNA in situ); (TS20, RNA in situ) PMID:17530927
- Zfp275: (TS23, RNA in situ)
- Bmal2: (TS23, RNA in situ)
- Taf7: (TS23, RNA in situ)
- Galnt7: (TS22, RNA in situ) PMID:14681479
- Cdkn1c: (TS22, RNA in situ) PMID:14681479
- Zfp59: (TS23, RNA in situ)
- Gtf2a1l: (TS23, RNA in situ)
- Foxd1: (TS23, RNA in situ); (TS22, RNA in situ) PMID:14681479
- Trim23: (TS23, RNA in situ)
- Zfp51: (TS23, RNA in situ)
- Uqcrh: (TS22, RNA in situ) PMID:14681479
- Eno2: (TS22, RNA in situ) PMID:14681479
- Pdgfra: (TS22, RNA in situ) PMID:14681479; (TS23, RNA in situ); 1 more
- Itga9: (TS23, RNA in situ)
- Lbx2: (TS23, RNA in situ)
- Pkhd1l1 (polycystic kidney and hepatic disease 1-like 1): (TS23, RNA in situ)
- Zfp112 (zinc finger protein 112): (TS23, RNA in situ)
- Dtx1: (TS22, RNA in situ) PMID:14681479; (TS22, RNA in situ) PMID:17953485
- Hoxa11: (TS23, RNA in situ)
- Stab1: (TS23, RNA in situ)
- Itga3: (TS22, RNA in situ) PMID:14681479
- Aldh1a3: (TS24, RNA in situ) PMID:29093497; (TS22, RNA in situ) PMID:14681479; 3 more
- Gm20186: (TS22, RNA in situ) PMID:14681479
- Rbl1: (TS23, RNA in situ)
- Fgfr4: (TS22, RNA in situ) PMID:14681479
- Ndrg1: (TS23, RNA in situ)
- Esrra: (TS23, RNA in situ)
- Mfap2: (TS23, RNA in situ)
- Rad23b: (TS20, RNA in situ)
- Aldh1a1: (TS24, RNA in situ) PMID:29093497; (TS20, RNA in situ) PMID:29093497; 2 more
- Rgs5: (TS23, RNA in situ)
- Rnf103: (TS23, RNA in situ)
- Cthrc1: (TS22, RNA in situ) PMID:16678498
- Sncaip: (TS23, RNA in situ)
- Hk2: (TS22, RNA in situ) PMID:14681479
- Fzd4: (TS22, RNA in situ) PMID:14681479
- Paf1: (TS23, RNA in situ)
- Cd99l2: (TS21, RNA in situ)
- Resf1 (retroelement silencing factor 1): (TS24, RNA in situ) PMID:15861396
- Gna11: (TS23, RNA in situ)
- Taf4b: (TS23, RNA in situ)
- Tead3: (TS23, RNA in situ)
- Zranb1: (TS23, RNA in situ)
- Nr2c1: (TS23, RNA in situ)
- Zfp74: (TS23, RNA in situ)
- Mycl: (TS23, RNA in situ) PMID:8657155; (TS23, RNA in situ)
- Sdcbp: (TS23, RNA in situ)
- Auts2: (TS22, RNA in situ) PMID:14681479
- Grb7: (TS23, RNA in situ) PMID:21267068
- Abcf2: (TS22, RNA in situ) PMID:14681479
- Tab2: (TS22, RNA in situ) PMID:14681479
- Pgk1: (TS22, RNA in situ) PMID:14681479
- Pofut2: (TS22, RNA in situ) PMID:14681479
- Zmym5: (TS23, RNA in situ)
- Hoxb6: (TS23, RNA in situ)
- Pfkl: (TS22, RNA in situ) PMID:14681479
- Adgrg1: (TS26, RNA in situ)
- 5830407P18Rik: (TS23, RNA in situ)
- Gpc3: (TS23, RNA in situ)
- Lamtor3: (TS23, RNA in situ)
- Hoxa13: (TS23, RNA in situ) PMID:21267068
- Mfap1b: (TS20, RNA in situ)
- Sp110: (TS23, RNA in situ)
- Syisl: (TS23, RNA in situ)
- Sema5a (sema domain, seven thrombospondin repeats (type 1 and type 1-like), transmembrane domain (TM) and short cytoplasmic domain, (semaphorin) 5A): (TS23, RNA in situ); (TS21, RNA in situ)
- Mkx: (TS23, RNA in situ)
- Dmrta1: (TS23, RNA in situ)
- Ticam2: (TS23, RNA in situ)
- Kat6a (K(lysine) acetyltransferase 6A): (TS23, RNA in situ)
- Zfp142: (TS23, RNA in situ)
- Limd2: (TS20, RNA in situ)
- Sap18: (TS23, RNA in situ)
- Dpf2: (TS22, RNA in situ) PMID:14681479
- Ttf1: (TS23, RNA in situ)
- Fosl2: (TS23, RNA in situ) PMID:7700631; (TS23, immunohistochemistry) PMID:7700631
- Mapk6: (TS22, RNA in situ) PMID:14681479
- Arf3: (TS22, RNA in situ) PMID:14681479
- Foxj3: (TS23, RNA in situ)
- Ldhb: (TS22, RNA in situ) PMID:14681479
- Elf3: (TS23, RNA in situ)
- Zscan21: (TS23, RNA in situ)
- Ptpru: (TS22, RNA in situ) PMID:14681479
- Scrt1: (TS23, RNA in situ)
- Pck1: (TS26, RNA in situ) PMID:32179912
- Ikbkg: (TS23, RNA in situ)
- Cdh11: (TS21, RNA in situ)
- Foxp2: (TS28, RNA in situ); (TS23, RNA in situ)
- Nkx3-1: (TS23, RNA in situ)
- Foxd4: (TS23, RNA in situ)
- Rarg: (TS23, RNA in situ)
- Foxs1 (forkhead box S1): (TS23, RNA in situ)
- Zkscan6: (TS23, RNA in situ)
- Dusp9: (TS22, RNA in situ) PMID:14681479
- Rfx1: (TS23, RNA in situ)
- Rnf168: (TS23, RNA in situ)
- Dao (D-amino acid oxidase): (TS26, RNA in situ) PMID:32179912
- Zfp60: (TS23, RNA in situ)
- Taf9: (TS23, RNA in situ)
- Srebf2: (TS23, RNA in situ)
- Zfp638: (TS23, RNA in situ)
- Mapk8ip3: (TS23, RNA in situ)
- Tfap2c: (TS23, RNA in situ)
- Hgf: (TS22, RNA in situ) PMID:14681479
- Thrap3: (TS23, RNA in situ)
- Zdhhc1: (TS23, RNA in situ)
- Sfn: (TS22, RNA in situ) PMID:14681479
- Satb2: (TS23, RNA in situ)
- Syt13: (TS22, RNA in situ) PMID:14681479
- Pigs: (TS22, RNA in situ) PMID:14681479
- Btg3: (TS22, RNA in situ) PMID:14681479
- Top2a (topoisomerase (DNA) II alpha): (TS22, RNA in situ) PMID:14681479
- Prrx1: (TS22, RNA in situ) PMID:14681479; (TS23, RNA in situ)
- Rel: (TS21, RNA in situ)
- Met: (TS23, RNA in situ); (TS22, RNA in situ) PMID:7822413
- Brdt (bromodomain, testis-specific): (TS23, RNA in situ)
- Zfp64: (TS23, RNA in situ)
- Pklr: (TS22, RNA in situ) PMID:14681479
- Bcl2: (TS20, immunohistochemistry) PMID:8030757
- Snai1: (TS23, RNA in situ)
- Vcan: (TS23, RNA in situ); (TS20, RNA in situ) PMID:16545622; 1 more
- Pald1: (TS28, knock-in reporter) PMID:22354871
- Tle5: (TS22, RNA in situ) PMID:14681479
- Acvr1b: (TS20, RNA in situ) PMID:7577669
- Foxh1: (TS23, RNA in situ)
- Naip1 (NLR family, apoptosis inhibitory protein 1): (TS23, RNA in situ)
- Col4a1: (TS22, RNA in situ) PMID:14681479
- Rnf13: (TS23, RNA in situ)
- Spryd4: (TS23, RNA in situ)
- Tgfbi: (TS21, RNA in situ); (TS23, RNA in situ)
- Fzd10: (TS22, RNA in situ) PMID:14681479
- H2-D1: (TS23, RNA in situ)
- Slpi: (TS26, RNA in situ) PMID:32179912
- Ogfrl1: (TS23, RNA in situ)
- Tbp: (TS23, RNA in situ)
- Fkbp3: (TS22, RNA in situ) PMID:14681479
- Myt1l: (TS23, RNA in situ)
- Smad6: (TS23, RNA in situ) PMID:14656760
- Tgfb2: (TS23, RNA in situ)
- Cdx4: (TS23, RNA in situ)
- Trim45: (TS23, RNA in situ)
- Trpm2: (TS22, RNA in situ) PMID:14681479
- Hoxd9: (TS22, RNA in situ) PMID:2569970
- Otp (orthopedia homeobox): (TS23, RNA in situ)
- Gtf2h3: (TS23, RNA in situ)
- Ticam1: (TS23, RNA in situ)
- Irf5: (TS23, RNA in situ)
- Fas: (TS23, RNA in situ)
- Zfp296: (TS23, RNA in situ)
- Etv6: (TS23, RNA in situ)
- Bmp7: (TS21, RNA in situ) PMID:9056639
- Zfp105: (TS23, RNA in situ)
- Zfp606: (TS23, RNA in situ)
- Csrp1: (TS23, RNA in situ); (TS23, RNA in situ) PMID:21267068; 2 more
- Zfp397: (TS23, RNA in situ)
- Actc1: (TS22, RNA in situ) PMID:14681479
- Rbp1: (TS21, RNA in situ)
- Ring1: (TS23, RNA in situ)
- Hdc: (TS22, RNA in situ) PMID:14681479
- Tfeb (transcription factor EB): (TS23, RNA in situ)
- Ptch1: (TS28, RNA in situ); (TS27, RNA in situ) PMID:12399320; 4 more
- Nrip1: (TS22, RNA in situ) PMID:14681479
- Klhl40: (TS23, RNA in situ)
- Prdm5: (TS23, RNA in situ)
- Sorl1 (sortilin-related receptor, LDLR class A repeats-containing): (TS23, RNA in situ) PMID:21267068
- Epha4: (TS21, RNA in situ)
- Peg3: (TS23, RNA in situ)
- Tac1 (tachykinin 1): (TS28, immunohistochemistry) PMID:16142452
- Epb41l2: (TS23, RNA in situ) PMID:21267068
- Cgrrf1: (TS23, RNA in situ)
- Irf7: (TS23, RNA in situ)
- Tcf23: (TS23, RNA in situ)
- Ncoa2: (TS23, RNA in situ)
- Trim28: (TS23, RNA in situ)
- Bace2: (TS22, RNA in situ) PMID:14681479
- Tbx15: (TS23, RNA in situ)
- Zfp9: (TS23, RNA in situ)
- Hey2: (TS24, RNA in situ) PMID:35103284; (TS26, RNA in situ) PMID:35103284
- Nebl (nebulette): (TS23, RNA in situ)
- Hhex: (TS23, RNA in situ)
- Elk1: (TS23, RNA in situ)
- Ifit1: (TS22, RNA in situ) PMID:14681479
- Zfp263: (TS23, RNA in situ)
- Syncrip: (TS22, RNA in situ) PMID:14681479
- Ptn: (TS23, RNA in situ)
- Zscan5b: (TS23, RNA in situ)
- Ano1: (TS22, RNA in situ) PMID:18729231; (TS22, RNA in situ) PMID:14681479; 2 more
- Obox1: (TS23, RNA in situ)
- Ptpro: (TS23, RNA in situ)
- Kat7: (TS23, RNA in situ)
- Aff3: (TS23, RNA in situ); (TS21, RNA in situ)
- Col6a3: (TS23, RNA in situ)
- Zfp810: (TS23, RNA in situ)
- Prss8: (TS26, RNA in situ)
- Stat2 (signal transducer and activator of transcription 2): (TS23, RNA in situ)
- Lpp: (TS23, RNA in situ)
- Sox11: (TS22, RNA in situ) PMID:14681479
- Spink1: (TS26, RNA in situ) PMID:32179912; (TS21, knock-in reporter) PMID:18386042
- Hoxa1: (TS23, RNA in situ)
- Dlx3: (TS22, RNA in situ) PMID:14681479
- Prdx1: (TS22, RNA in situ) PMID:14681479
- Lhx1: (TS21, RNA in situ) PMID:7909459; (TS24, RNA in situ) PMID:7909459; 3 more
- Isx: (TS23, RNA in situ)
- Atf4: (TS23, RNA in situ)
- Creb3l4 (cAMP responsive element binding protein 3-like 4): (TS23, RNA in situ)
- Cda: (TS22, RNA in situ) PMID:14681479
- Hoxb7: (TS20, RNA in situ) PMID:1983116; (TS22, RNA in situ) PMID:1983116
- Scd2: (TS22, RNA in situ) PMID:14681479
- Zscan2: (TS23, RNA in situ)
- Papola: (TS22, RNA in situ) PMID:14681479
- Kif1b: (TS23, RNA in situ)
- Eno1: (TS22, RNA in situ) PMID:14681479
- Id2: (TS23, RNA in situ)
- Ca15: (TS22, RNA in situ) PMID:14681479
- Zfp46: (TS23, RNA in situ)
- Pla2g4a: (TS22, RNA in situ) PMID:14681479
- Mybl1: (TS23, RNA in situ)
- Tbc1d2b: (TS23, RNA in situ)
- Naip5: (TS23, RNA in situ)
- Jun: (TS22, RNA in situ) PMID:14681479; (TS23, RNA in situ)
- Zfp101: (TS23, RNA in situ)
- Trim13: (TS23, RNA in situ)
- Zfp287: (TS23, RNA in situ)
- Serpina3n: (TS23, RNA in situ)
- Cd38: (TS22, RNA in situ) PMID:14681479
- Egfl6: (TS21, RNA in situ)
- Melk: (TS22, RNA in situ) PMID:14681479
- Dusp10: (TS22, RNA in situ) PMID:14681479; (TS23, RNA in situ)
- Cdk14: (TS22, RNA in situ) PMID:14681479
- Bmper: (TS23, RNA in situ) PMID:16545622; (TS20, RNA in situ) PMID:16545622
- Cbx1: (TS22, RNA in situ) PMID:14681479
- Pak4 (p21 (RAC1) activated kinase 4): (TS22, RNA in situ) PMID:14681479
- Hsd11b2: (TS23, RNA in situ) PMID:21267068; (TS22, RNA in situ) PMID:14681479
- Acta2: (TS23, immunohistochemistry) PMID:16459152; (TS23, immunohistochemistry) PMID:12399320; 2 more
- Marcksl1: (TS22, RNA in situ) PMID:14681479
- Edaradd: (TS23, RNA in situ)
- Col9a1: (TS21, RNA in situ)
- Sox7: (TS23, RNA in situ)
- Arid5b: (TS23, RNA in situ)
- Rfpl4: (TS23, RNA in situ)
- Nfkbie: (TS23, RNA in situ)
- Rnf6 (ring finger protein (C3H2C3 type) 6): (TS23, RNA in situ)
- Cldn6: (TS20, RNA in situ)
- Tgfbr1: (TS21, RNA in situ); (TS22, RNA in situ) PMID:14681479
- Arid2: (TS23, RNA in situ)
- Zfp937: (TS23, RNA in situ)
- Neurod4: (TS23, RNA in situ)
- Mcm5: (TS22, RNA in situ) PMID:14681479
- Olfml3 (olfactomedin-like 3): (TS21, RNA in situ); (TS23, RNA in situ)
- Mdm2: (TS20, RNA in situ) PMID:21420949; (TS21, RNA in situ) PMID:21420949
- Sat1: (TS22, RNA in situ) PMID:14681479
- Obox4: (TS23, RNA in situ)
- Zfp292: (TS23, RNA in situ)
- Pcgf6: (TS23, RNA in situ)
- Ccnd1: (TS23, RNA in situ)
- Hic2: (TS23, RNA in situ)
- Glb1l2: (TS23, RNA in situ) PMID:21267068
- Birc2: (TS23, RNA in situ)
- Pdk3: (TS22, RNA in situ) PMID:14681479
- Nsmaf: (TS23, RNA in situ)
- Zfp385a: (TS23, RNA in situ)
- Ret: (TS23, RNA in situ) PMID:14656760; (TS23, RNA in situ) PMID:10068631; 3 more
- Abtb2: (TS23, RNA in situ)
- Zc3h3: (TS23, RNA in situ)
- Mrto4: (TS23, RNA in situ)
- Rnase4: (TS23, RNA in situ) PMID:21267068
- Bcl11a: (TS23, RNA in situ)
- Lsr: (TS23, RNA in situ)
- Zfp553: (TS23, RNA in situ)
- Pex2: (TS23, RNA in situ)
- Cphx1 (cytoplasmic polyadenylated homeobox 1): (TS23, RNA in situ)
- Zfp580: (TS23, RNA in situ)
- Ssr3: (TS23, RNA in situ)
- Grik1: (TS22, RNA in situ) PMID:14681479
- Esr2 (estrogen receptor 2 (beta)): (TS23, RNA in situ)
- Map4k2: (TS23, RNA in situ)
- P3h4 (prolyl 3-hydroxylase family member 4 (non-enzymatic)): (TS22, RNA in situ) PMID:14681479
- Nr5a1: (TS23, RNA in situ)
- Gtf2f1: (TS20, RNA in situ)
- Hand1: (TS23, RNA in situ)
- Zfp213: (TS23, RNA in situ)
- Irx6: (TS23, RNA in situ)
- Zfp626: (TS23, RNA in situ)
- Erh: (TS22, RNA in situ) PMID:14681479
- Rtn2: (TS23, RNA in situ)
- Iigp1: (TS22, RNA in situ) PMID:14681479
- Ogdh: (TS22, RNA in situ) PMID:14681479
- Hoxc9: (TS23, RNA in situ) PMID:1723949; (TS23, RNA in situ)
- Agtr2: (TS20, RNA in situ) PMID:16459152; (TS23, RNA in situ) PMID:16459152
- Phip: (TS23, RNA in situ)
- Zfp623 (zinc finger protein 623): (TS23, RNA in situ)
- Zfp319: (TS23, RNA in situ)
- Prdx6b: (TS22, RNA in situ) PMID:14681479
- Abt1: (TS23, RNA in situ)
- Mbnl3 (muscleblind like splicing factor 3): (TS23, RNA in situ)
- Ehf: (TS23, RNA in situ)
- Mylip: (TS22, RNA in situ) PMID:14681479
- Tmem45a: (TS21, RNA in situ)
- Chek2: (TS23, RNA in situ)
- Hnf4g: (TS23, RNA in situ)
- Aard: (TS23, RNA in situ); (TS28, RNA in situ)
- Niban1: (TS21, RNA in situ); (TS23, RNA in situ)
- Rnf19a: (TS23, RNA in situ)
- Gclc: (TS26, RNA in situ)
- Vdac2: (TS22, RNA in situ) PMID:14681479
- Hmx3: (TS23, RNA in situ)
- Akt2 (Akt serine/threonine kinase 2): (TS23, RNA in situ)
- Mmrn1: (TS23, RNA in situ)
- Ltbp3: (TS21, RNA in situ) PMID:7730318; (TS24, RNA in situ) PMID:7730318
- Nr4a1: (TS23, RNA in situ)
- Arid3b: (TS23, RNA in situ)
- Pygo1: (TS23, RNA in situ)
- Prkcz: (TS22, RNA in situ) PMID:14681479
- Zfx (zinc finger protein X-linked): (TS23, RNA in situ)
- Tes: (TS23, RNA in situ)
- Ikbkb: (TS23, RNA in situ)
- Ascl2: (TS23, RNA in situ)
- Cpxm1 (carboxypeptidase X, M14 family member 1): (TS22, RNA in situ) PMID:14681479
- Sfrp2 (secreted frizzled-related protein 2): (TS23, RNA in situ) PMID:9739103; (TS22, RNA in situ) PMID:14681479
- Klk1b3: (TS23, RNA in situ)
- Zfp597: (TS23, RNA in situ)
- Cpsf4: (TS23, RNA in situ)
- Zfp523 (zinc finger protein 523): (TS23, RNA in situ)
- Pax9 (paired box 9): (TS23, RNA in situ)
- Zfp764: (TS23, RNA in situ)
- Zfyve16: (TS23, RNA in situ)
- Zbtb3: (TS23, RNA in situ)
- Zfp655: (TS23, RNA in situ)
- Lrig2: (TS22, immunohistochemistry) PMID:25145936
- Ibtk: (TS23, RNA in situ)
- Arf1: (TS23, RNA in situ)
- Ercc6: (TS23, RNA in situ)
- Arhgap5: (TS22, RNA in situ) PMID:17953485; (TS22, RNA in situ) PMID:14681479
- Tacc2: (TS23, RNA in situ)
- Zfp592: (TS23, RNA in situ)
- Ctnna1: (TS22, RNA in situ) PMID:14681479; (TS26, RNA in situ)
- Mdh1: (TS22, RNA in situ) PMID:14681479
- Jag1: (TS23, RNA in situ); (TS24, immunohistochemistry) PMID:35103284
- Csrp2 (cysteine and glycine-rich protein 2): (TS23, RNA in situ)
- Zfyve27: (TS23, RNA in situ)
- Plcb2 (phospholipase C, beta 2): (TS23, RNA in situ)
- Psmc3: (TS22, RNA in situ) PMID:14681479
- Pias1: (TS23, RNA in situ)
- Gnai2: (TS22, RNA in situ) PMID:14681479
- Ttc36: (TS23, RNA in situ)
- Smad4: (TS23, RNA in situ) PMID:14656760
- Upk1b: (TS23, RNA in situ)
- Zfp467: (TS23, RNA in situ)
- Zbtb43: (TS23, RNA in situ)
- Elk3: (TS23, RNA in situ)
- Gm2381: (TS23, RNA in situ)
- Tgfb1 (transforming growth factor, beta 1): (TS23, RNA in situ) PMID:14656760
- Chrm3: (TS22, immunohistochemistry) PMID:22077972
- Zfp647: (TS23, RNA in situ)
- Ensa: (TS23, RNA in situ)
- Hoxb13: (TS23, RNA in situ)
- Mxd3: (TS23, RNA in situ)
- Npas1: (TS23, RNA in situ)
- Elovl5: (TS22, RNA in situ) PMID:14681479
- Tfap2d: (TS23, RNA in situ)
- Gch1: (TS22, RNA in situ) PMID:14681479
- Slc8a1: (TS22, RNA in situ) PMID:14681479
- Morc4: (TS23, RNA in situ)
- H2-DMa: (TS23, RNA in situ)
- Acaa2 (acetyl-CoA acyltransferase 2): (TS22, RNA in situ) PMID:14681479
- Esr1 (estrogen receptor 1 (alpha)): (TS22, RNA in situ) PMID:14681479; (TS23, RNA in situ)
- Gucy1a1: (TS22, RNA in situ) PMID:14681479
- Hoxd11: (TS23, RNA in situ); (TS26, RNA in situ) PMID:9733096
- Kpna2 (karyopherin subunit alpha 2): (TS22, RNA in situ) PMID:14681479; (TS20, RNA in situ)
- Tfec: (TS23, RNA in situ)
- Stat4: (TS23, RNA in situ)
- Cldn11: (TS23, RNA in situ) PMID:21267068
- Pafah1b2: (TS22, RNA in situ) PMID:14681479
- Gsto1: (TS22, RNA in situ) PMID:14681479
- Npas2: (TS23, RNA in situ)
- Zhx3: (TS23, RNA in situ)
- Zfp207: (TS23, RNA in situ)
- Hoxc4: (TS23, RNA in situ)
- Thap4: (TS23, RNA in situ)
- Arl2bp (ADP-ribosylation factor-like 2 binding protein): (TS20, RNA in situ)
- Snai2: (TS23, RNA in situ)
- Hnf1b: (TS22, RNA in situ) PMID:14681479
- Gstm2 (glutathione S-transferase, mu 2): (TS26, RNA in situ); (TS22, RNA in situ) PMID:14681479
- Hoxa2: (TS23, RNA in situ)
- Stambp: (TS23, RNA in situ)
- Sohlh2: (TS23, RNA in situ)
- Olig2: (TS23, RNA in situ)
- Zfp30: (TS23, RNA in situ)
- Nuf2: (TS22, RNA in situ) PMID:14681479
- Otx1: (TS23, RNA in situ)
- Acta1: (TS23, RNA in situ) PMID:16459152; (TS20, RNA in situ) PMID:16459152
- Prpf40a: (TS22, RNA in situ) PMID:14681479
- Tlx3: (TS23, RNA in situ)
- Tab1: (TS23, RNA in situ)
- Tigd5 (tigger transposable element derived 5): (TS23, RNA in situ)
- Zeb2: (TS21, RNA in situ)
- Nme1: (TS22, RNA in situ) PMID:14681479
- Noazfp (nucleolar atypical zinc finger): (TS23, RNA in situ)
- Rnf149: (TS23, RNA in situ); (TS22, RNA in situ) PMID:14681479
- Hoxb8: (TS20, RNA in situ) PMID:8096483
- Lamc1: (TS22, RNA in situ) PMID:14681479
- Pcdh19: (TS20, RNA in situ) PMID:16682261
- Rhobtb1: (TS23, RNA in situ)
- Suclg1: (TS22, RNA in situ) PMID:14681479
- Zbtb16: (TS23, RNA in situ)
- Mecom: (TS22, RNA in situ) PMID:14681479
- Wnt4: (TS23, RNA in situ)
- Heyl: (TS23, RNA in situ); (TS24, RNA in situ) PMID:35103284
- Sprr1a: (TS22, RNA in situ) PMID:14681479; (TS23, RNA in situ) PMID:21267068
- L3mbtl1: (TS23, RNA in situ)
- Smarca5: (TS23, RNA in situ)
- Atp6v1e1 (ATPase, H+ transporting, lysosomal V1 subunit E1): (TS26, RNA in situ)
- Nrip3 (nuclear receptor interacting protein 3): (TS23, RNA in situ) PMID:21267068
- Fzd1: (TS22, RNA in situ) PMID:14681479
- E2f2: (TS23, RNA in situ)
- Zfp715: (TS23, RNA in situ)
- Rnf20: (TS23, RNA in situ)
- Map2k7: (TS23, RNA in situ)
- Rad18: (TS23, RNA in situ)

Structure: ureter
Identifier: EMAPA:17950
Parent terms: part of urinary system
Child terms with annotated genes: epithelial layer of ureter (31); ureteral mesenchyme (159); urothelium of ureter (149); adventitia of ureter (5); ureteral smooth muscle layer (85); lamina propria of ureter (5); ureteral vasculature (14); nerve of ureter (1); ureter interstitium (1)
